Organism: Rattus norvegicus
Source: miEAA, miRWalk GO mature

microRNAs (7):
rno-miR-338-3p rno-miR-290 rno-miR-292-5p rno-miR-29b-3p rno-miR-132-3p rno-miR-125a-5p rno-miR-664-3p

microRNA set: GO0048771 tissue remodeling
